Organism: Homo sapiens
Source: Harmonizome dataset Reactome Pathways 2024
Set type: pathway
Association: protein-pathway associations from curated pathways
Measurement: association by literature curation

Genes (7):
CDH11 CDH24 CDH8 CTNNA1 CTNNB1 CTNND1 JUP

Set: CDH11 homotypic and heterotypic interactions
Link: https://reactome.org/PathwayBrowser/#/R-HSA-9833576
